Set: KALS1
Species: Homo sapiens
Database: Harmonizome dataset DepMap CRISPR Gene Dependency
Description: Glioblastoma cell line (Cancer Dependency Map)
Link: https://depmap.org/portal/cell_line/ACH-000231
Set type: cell line
Association: gene-cell line associations by sensitivity of cell line to gene knockdown
Measurement: relative cell proliferation

Genes (255):
ZNFX1, MYO18B, MGAT3, SLC4A3, S1PR5, MAP2K3, RIPOR1, APOBEC3A, SUPT3H, RAP1GAP2, SMCHD1, FOXG1, ASPHD1, LBX2, RNASE7, SACK1F, CLHC1, FOXE1, PPP3R1, PPIG, INPP5J, SNN, ZNF223, SLC16A14, GNG12,
NECTIN3, RARA, PADI2, COMT, LZTR1, SERPIND1, CLOCK, ELOVL4, DNAL4, HERC2, TACR2, OR5W2, CCER1, WFDC5, SCUBE1, CACNG5, CHRNB1, GPS2, TAC3, PTPN12, SURF4, NAB2, TSPYL6, M1AP, OR10Z1,
UBL4A, UTS2R, HSPA13, FLCN, TMEM202, FGF18, PSMF1, HAS1, SRL, ZIC3, ARVCF, HNRNPF, ALG10, CAMK1G, KBTBD13, NPTX2, TMCO6, CRYBA4, CDC50B, USB1, APPL2, TTLL12, NRTN, LTB, MTMR14,
ATMIN, AIFM3, FTL, HSD3B2, ACTR5, PRR14, TNRC6B, ZNF511, CHCHD10, CFL2, C2CD4D, CIRSR, DCTPP1, EFCAB6, DDX17, GSTT2B, AMACR, RIMBP3, ZNF341, ABHD17A, CSRNP3, GHDC, PI16, OXSM, USP1,
FRS2, NXPH4, DISC1, OR3A1, ATL1, CUL4B, ZNF853, LARP7, ZNF74, PRKAR1A, ZBTB44, BACE2, TCF24, HTR6, OCM2, ZNF517, SETD6, DYRK1A, GRIN2B, CORO7, LILRA5, LIPG, GAL3ST3, ATRN, CCDC88B,
MAPK11, PDILT, IQCF3, DOK3, LTBP2, MCFD2, SIDT1, AMIGO2, MAT1A, MAEA, CRACD, ALCAM, PPFIBP1, IGFBP1, GPR3, TMEFF2, TUFT1, RCN3, SLCO1C1, POTEF, NFAM1, TREML4, TMEM266, SPCS1, ADGRG1,
OR10AD1, INTS13, TBC1D12, FAHD2B, UPB1, LGALS3, L3MBTL2, DUSP2, LEMD2, DCTN1, WNT3, GCAT, EPHB4, MGAT5B, ZNF213, E2F3, LOXHD1, CHCHD5, SHANK1, CYP8B1, ADGRB2, DSCC1, PLA1A, RBMS2, CD2BP2,
PSMC3IP, PDCL3, PITPNC1, NPM3, DRC7, HPDL, DCBLD2, DNAAF1, USP18, GP1BB, GFRA4, EEF1A2, POLE4, FOXK1, MAFK, STK11IP, G6PD, UBALD1, ZNF554, TBC1D19, SOS2, IFI6, ADRA2C, IFRD2, PGAM2,
VEZT, BMP4, SUSD1, EHHADH, NHLH2, CHAD, TRPC1, PKD2, TAFA3, GCHFR, FER1L6, PANX2, NCMAP, RAD54L2, MIEF1, SPOCK2, YIPF5, UCN2, XRCC1, GSPT2, ACR, FAM163B, SAMD10, HAPLN1, APBA3,
TEAD3, ENTREP2, STAB1, SLC2A14, CLEC3B, GMEB1, TRMT6, TRPC4AP, GID8, C1QL4, ZNF697, CTC1, MDK, ORAI3, TMC6, JMJD6, CCDC61, DNAH1, OXT, KPLCE, IL17B, TTBK2, ZNF219, CNN2, EEF1AKMT1,
DNAJB13, POU3F1, SIRT4, RICTOR, HBM
